# 15930337-TableS4

Organism: Homo sapiens
Source: Harmonizome dataset GeneSigDB Published Gene Signatures
Set type: PubMedID
Association: gene-PubMedID associations by PubMedID of publication reporting gene signature
Measurement: association by data aggregation

Genes (163):
CD46, PCBP2, SMARCA4, FAM156A, SHCBP1, PAPOLA, NCKAP1, NEURL1B, ARHGAP45, CDC25B, CYB5R2, PRR5, GLUL, SETD1B, PHF8, FERMT1, CCNL2, PSMG2, FAT1, MAST2, FER1L4, FOXJ3, CHUK, IDS, VPS35,
PLCXD1, UFD1, MAP2K2, LNPEP, LAMTOR3, RNF43, KAT2A, ECHDC2, SORL1, GGCT, ASCC1, RAMP2, TEPSIN, ITGA7, PLXND1, LHPP, EIF1AY, CNOT2, PLA2G2F, PDZK1IP1, FRMD8, CATSPER2, DMTN, LIMK2, HPRT1,
ALOX12B, BIRC6, SOWAHC, SMARCAD1, SEC14L1, FXR1, MAN2A1, PAMR1, PRXL2A, PLBD1, MBNL2, SERPINB5, RAI1, PFKFB3, PTAFR, FHOD1, PRDX5, PAN2, SRI, MAP4K1, RFLNB, ENO2, COBLL1, IER5L, CCND1,
ITIH4, FGFR3, RAPGEF2, NSMCE3, MARCKS, ZMYM6, MKNK2, TAF7, COX15, PHKA2, MCM7, BZW1, SH3GLB1, OAZ1, COL4A2, WDR88, MAT2B, RAB38, NSD2, SF3B3, SMAD5, PTPRF, MFSD6, MACF1, PLEKHG5,
TNK2, COMT, MEI1, PARP3, UBE2S, HBP1, AURKB, UBR2, DSG2, SUGP2, UBL3, XIAP, PPARD, ZBTB7A, LANCL1, SRSF4, ETV6, IGF2, ZFP91, UNC93A, GALNT1, BLOC1S6, SLC25A29, DAZAP1, MR1,
RPRD1B, TMEM14A, RAB3IP, PILRB, PLK1, KIF4A, RNF139, NDUFB1, NGB, UBB, CAST, TRAF4, CXADR, ALDH6A1, ADAM10, JADE1, ARHGAP27, CYFIP1, GNAL, CDC20, EFR3A, HEYL, SUCLG2, TP53I13, BNIP3L,
TMEM59, ZC3HAV1, ATF7IP, TSPAN14, HNRNPA0, PIF1, SERINC1, ASH2L, NOTCH2, UGT1A1, PAFAH1B2, GRB7, DAP3

Study: PMID:15930337
Link: http://genesigdb.org/genesigdb/signaturedetail.jsp?signatureId=15930337-TableS4
